Bronchopulmonary dysplasia
Homo sapiens, Enrichr library Rare Diseases AutoRIF ARCHS4 Predictions

Set type: genes associated with a disease
Resource: https://amp.pharm.mssm.edu/geneshot/

Genes (200):
TNFRSF1A, TNFAIP2, SOD2, FOSL2, OGFR, MMP19, CLCF1, CTSL, SIGLEC9, DRAM1, IL27, TNIP1, CTSA, FOLR2, CREG1, XXBAC-BPG116M5.17, IL13RA1, CXCL2, CEBPD, PDGFB, TYROBP, ELL, CTSZ, PIK3R5, RASL11A,
FURIN, ABTB2, RIPK1, IL10, C2, TRIP10, TYMP, IL1RN, FUCA1, MMP14, GRN, TMEM127, CXCL16, NUCB1, PLXND1, HELZ2, CD4, SRC, LAMP1, CCR1, LRP1, SERPINB2, LGMN, ENG, ZC3H12A,
CD274, ABCD1, TBC1D2B, IL1B, CCRL2, IFNGR2, CXCL8, TOM1, SNX9, TNS3, MAN2B1, MGAT1, CH507-9B2.1, OASL, SIGLEC1, CLEC5A, ARHGEF10L, NECTIN2, C1QA, LACTB, USP12, PXDC1, ARHGAP31, STK40, IER3,
LILRB4, IL6, MVP, IFI30, ARHGEF2, SIRPA, CEBPB, NR1H3, INSIG1, CD14, SOCS3, RELB, GAA, IL15RA, RNF19B, CTSD, PLEKHM2, PFKFB3, SLC15A3, LGALS9, GNS, METRNL, NFKBIE, TICAM1, HCK,
ACP2, ICAM1, NFKB2, SLC43A2, SLC49A3, OSCAR, SDF4, FLVCR2, TRAF1, CD68, TCIRG1, MYO9B, CYP1B1, EMILIN2, SBNO2, GRAMD1A, DHX58, NPL, STAB1, LILRB2, CCR5, LILRB5, ARHGEF11, ADORA2A, MAP2K3,
ACSL1, GRINA, MOB3C, SPSB1, PILRA, ACOD1, PLEKHO2, BCL3, SPHK1, FTH1, NINJ1, PIM3, TNF, EHD1, LHFPL2, TPRA1, GM2A, VSIG4, CSF1R, CD40, CTSB, SOCS1, TMBIM1, CTSH, NIPAL4,
FAM20C, TRIM25, PLAUR, PTPN1, KMO, RAB20, CCL2, PML, HEXB, CCL3L3, SQOR, CD163, CHMP4B, RNASE1, NFKB1, TMEM51, OSGIN1, CYP27A1, CXCL3, SLAMF7, MAPKAPK2, RAPGEF1, NAGLU, SQSTM1, TLR2,
PSAP, MMP9, RAB7B, FTL, TPP1, NPC2, FCGRT, UNC93B1, TNFRSF14, MSC, ACP5, RAB5C, AMPD3, C1QC, STX11, TSPAN4, GPR84, TNFRSF1B, SLC2A6, CAPG, PTGS2, C3AR1, C5AR1, EPOP, IRAK2
